# response to acrylamide

Organism: Mus musculus
Source: Gene Ontology annotations
Aspect: biological process
Evidence codes: IEA electronic annotation

Any process that results in a change in state or activity of a cell or an organism (in terms of movement, secretion, enzyme production, gene expression, etc.) as a result of an acrylamide stimulus.

Genes annotated directly (2):
- Nefl (neurofilament, light polypeptide): involved in, IEA
- Oprk1 (opioid receptor, kappa 1): involved in, IEA

Identifier: GO:1903937
Parent terms: is a response to nitrogen compound; is a response to oxygen-containing compound
